Gene set: MP:0005606 increased bleeding time
Species: Mus musculus
Database: Enrichr library MGI Mammalian Phenotype 2017
Set type: genes associated with a phenotype

Genes (62):
- Gsn (gelsolin)
- Tubb1 (tubulin, beta 1 class VI)
- F10 (coagulation factor X)
- Tbxa2r (thromboxane A2 receptor)
- Fads2 (fatty acid desaturase 2)
- Selplg (selectin, platelet (p-selectin) ligand)
- Ranbp10 (RAN binding protein 10)
- Abcg5 (ATP binding cassette subfamily G member 5)
- Clic1 (chloride intracellular channel 1)
- Papss2 (3'-phosphoadenosine 5'-phosphosulfate synthase 2)
- Entpd1 (ectonucleoside triphosphate diphosphohydrolase 1)
- Lyst (lysosomal trafficking regulator)
- Gp6 (glycoprotein 6 platelet)
- Mpl (Mpl proto-oncogene, thrombopoietin receptor)
- Galnt1 (polypeptide N-acetylgalactosaminyltransferase 1)
- Treml1 (triggering receptor expressed on myeloid cells-like 1)
- Mgat4b (mannoside acetylglucosaminyltransferase 4, isoenzyme B)
- Dock7 (dedicator of cytokinesis 7)
- Scube1 (signal peptide, CUB domain, EGF-like 1)
- Thbs2 (thrombospondin 2)
- Hps4 (HPS4, biogenesis of lysosomal organelles complex 3 subunit 2)
- Txnip (thioredoxin interacting protein)
- Mfap2 (microfibrillar-associated protein 2)
- Cd40lg (CD40 ligand)
- Rab27a (RAB27A, member RAS oncogene family)
- Tbxas1 (thromboxane A synthase 1, platelet)
- Itga2b (integrin alpha 2b)
- Gp1ba (glycoprotein 1b, alpha polypeptide)
- Vps33a (VPS33A CORVET/HOPS core subunit)
- Dtnbp1 (dystrobrevin binding protein 1)
- St3gal4 (ST3 beta-galactoside alpha-2,3-sialyltransferase 4)
- F13a1 (coagulation factor XIII, A1 subunit)
- Myh9 (myosin, heavy polypeptide 9, non-muscle)
- Vwf (Von Willebrand factor)
- Shh (sonic hedgehog signaling molecule)
- Rasgrp2 (RAS, guanyl releasing protein 2)
- F13b (coagulation factor XIII, beta subunit)
- St3gal2 (ST3 beta-galactoside alpha-2,3-sialyltransferase 2)
- Ap3d1 (adaptor-related protein complex 3, delta 1 subunit)
- P2ry1 (purinergic receptor P2Y, G-protein coupled 1)
- Ano6 (anoctamin 6)
- F2 (coagulation factor II)
- Selp (selectin, platelet)
- F2rl3 (F2R like thrombin or trypsin receptor 3)
- Inpp5d (inositol polyphosphate-5-phosphatase D)
- Gnaq (guanine nucleotide binding protein, alpha q polypeptide)
- Gp1bb (glycoprotein Ib, beta polypeptide)
- Fermt3 (fermitin family member 3)
- Pttg1 (pituitary tumor-transforming gene 1)
- Bloc1s6 (biogenesis of lysosomal organelles complex-1, subunit 6, pallidin)
- Kit (Kit proto-oncogene receptor tyrosine kinase)
- Wdr1 (WD repeat domain 1)
- Itgb3 (integrin beta 3)
- Slc7a11 (solute carrier family 7 (cationic amino acid transporter, y+ system), member 11)
- Ly6a (lymphocyte antigen 6 family member A)
- Ptgs1 (prostaglandin-endoperoxide synthase 1)
- Lnpk (lunapark, ER junction formation factor)
- F2rl2 (coagulation factor II thrombin receptor like 2)
- Fgg (fibrinogen gamma chain)
- P2ry12 (purinergic receptor P2Y, G-protein coupled 12)
- Stim1 (stromal interaction molecule 1)
- Tyrp1 (tyrosinase-related protein 1)
